iModulon: sokB/rdlD iModulon
Species: Escherichia coli K-12 MG1655
Database: iModulonDB, dataset precise815
Regulator: sokB or rdlD
Category: Toxin/Antitoxin
Overlap with the known regulon: precision 100%, recall 100%
Method: independent component analysis of an RNA expression compendium
Expression variance explained: 0.08%

Member genes:
- mokB (b1420): putative regulatory protein MokB
- ldrD (b4453): small toxic polypeptide LdrD [Function unknown]
